# Aplasia/Hypoplasia of the radius

Organism: Homo sapiens
Source: Human Phenotype Ontology gene annotations

A small/hypoplastic or absent/aplastic radius.

Genes with this phenotype in their diseases (45):
- FANCE (FA complementation group E): Fanconi anemia (ORPHA:84, very frequent)
- FANCI (FA complementation group I): Fanconi anemia (ORPHA:84, very frequent)
- NALCN (sodium leak channel, non-selective): Sheldon-Hall syndrome (ORPHA:1147, very frequent)
- SLX4 (SLX4 structure-specific endonuclease subunit): Fanconi anemia (ORPHA:84, very frequent)
- FANCG (FA complementation group G): Fanconi anemia (ORPHA:84, very frequent)
- SHH (sonic hedgehog signaling molecule): Isolated radial hemimelia (ORPHA:93321, obligate)
- PLXND1 (plexin D1): Moebius syndrome (ORPHA:570, occasional)
- UBE2T (ubiquitin conjugating enzyme E2 T): Fanconi anemia (ORPHA:84, very frequent)
- SF3B4 (splicing factor 3b subunit 4): Acrofacial dysostosis, Rodríguez type (ORPHA:1788, frequent); Nager syndrome (ORPHA:245, frequent)
- XRCC2 (X-ray repair cross complementing 2): Fanconi anemia (ORPHA:84, very frequent)
- PITX1 (paired like homeodomain 1): Brachydactyly-elbow wrist dysplasia syndrome (ORPHA:1275, very frequent)
- SALL4 (spalt like transcription factor 4): Acro-renal-ocular syndrome (ORPHA:959, very frequent)
- RAD51C (RAD51 paralog C): Fanconi anemia (ORPHA:84, very frequent)
- MMP13 (matrix metallopeptidase 13): Metaphyseal anadysplasia (ORPHA:1040, very frequent)
- FANCC (FA complementation group C): Fanconi anemia (ORPHA:84, very frequent)
- TNNT3 (troponin T3, fast skeletal type): Sheldon-Hall syndrome (ORPHA:1147, very frequent)
- BRCA1 (BRCA1 DNA repair associated): Fanconi anemia (ORPHA:84, very frequent)
- LMBR1 (limb development membrane protein 1): Isolated radial hemimelia (ORPHA:93321, obligate)
- HOXD13 (homeobox D13): VACTERL/VATER association (ORPHA:887, frequent)
- TGFB1 (transforming growth factor beta 1): Camurati-Engelmann disease (ORPHA:1328, very frequent)
- FANCL (FA complementation group L): Fanconi anemia (ORPHA:84, very frequent)
- RFWD3 (ring finger and WD repeat domain 3): Fanconi anemia (ORPHA:84, very frequent)
- FANCB (FA complementation group B): Fanconi anemia (ORPHA:84, very frequent)
- RAD51 (RAD51 recombinase): Fanconi anemia (ORPHA:84, very frequent)
- FKBP10 (FKBP prolyl isomerase 10): Kuskokwim syndrome (ORPHA:1149, occasional)
- DHCR7 (7-dehydrocholesterol reductase): Smith-Lemli-Opitz syndrome (ORPHA:818, occasional)
- ERCC4 (ERCC excision repair 4, endonuclease catalytic subunit): Fanconi anemia (ORPHA:84, very frequent)
- MACROH2A1 (macroH2A.1 histone): Brachydactyly-elbow wrist dysplasia syndrome (ORPHA:1275, very frequent)
- FANCD2 (FA complementation group D2): Fanconi anemia (ORPHA:84, very frequent)
- BRCA2 (BRCA2 DNA repair associated): Fanconi anemia (ORPHA:84, very frequent)
- MYH3 (myosin heavy chain 3): Sheldon-Hall syndrome (ORPHA:1147, very frequent)
- BRIP1 (BRCA1 interacting DNA helicase 1): Fanconi anemia (ORPHA:84, very frequent)
- TBX5 (T-box transcription factor 5): Holt-Oram syndrome (ORPHA:392, frequent)
- TPM2 (tropomyosin 2): Sheldon-Hall syndrome (ORPHA:1147, very frequent)
- FANCM (FA complementation group M): Fanconi anemia (ORPHA:84, very frequent)
- MMP9 (matrix metallopeptidase 9): Metaphyseal anadysplasia (ORPHA:1040, very frequent)
- REV3L (REV3 like, DNA directed polymerase zeta catalytic subunit): Moebius syndrome (ORPHA:570, occasional)
- RECQL4 (RecQ like helicase 4): RAPADILINO syndrome (ORPHA:3021, frequent); Baller-Gerold syndrome (ORPHA:1225, very frequent); rapadilino syndrome (OMIM:266280, 14/14)
- FGFR1 (fibroblast growth factor receptor 1): Hartsfield syndrome (ORPHA:2117, frequent)
- PALB2 (partner and localizer of BRCA2): Fanconi anemia (ORPHA:84, very frequent)
- FANCF (FA complementation group F): Fanconi anemia (ORPHA:84, very frequent)
- MAD2L2 (mitotic arrest deficient 2 like 2): Fanconi anemia (ORPHA:84, very frequent)
- FANCA (FA complementation group A): Fanconi anemia (ORPHA:84, very frequent)
- TNNI2 (troponin I2, fast skeletal type): Sheldon-Hall syndrome (ORPHA:1147, very frequent)
- FAAP100 (FA core complex associated protein 100): Fanconi anemia (ORPHA:84, very frequent)

Further genes annotated to more specific terms (39):
- NIPBL (NIPBL cohesin loading factor)
- ALG12 (ALG12 alpha-1,6-mannosyltransferase)
- DHODH (dihydroorotate dehydrogenase (quinone))
- FGF10 (fibroblast growth factor 10)
- CCNQ (cyclin Q)
- ESCO2 (establishment of sister chromatid cohesion N-acetyltransferase 2)
- FGFR3 (fibroblast growth factor receptor 3)
- WNT7A (Wnt family member 7A)
- RIPK4 (receptor interacting serine/threonine kinase 4)
- NPR2 (natriuretic peptide receptor 2)
- DONSON (DNA replication fork stabilization factor DONSON)
- RPL26 (ribosomal protein L26)
- FLNB (filamin B)
- FGFR2 (fibroblast growth factor receptor 2)
- PRKAR1A (protein kinase cAMP-dependent type I regulatory subunit alpha)
- MAFB (MAF bZIP transcription factor B)
- RPS19 (ribosomal protein S19)
- GLI3 (GLI family zinc finger 3)
- AFF4 (ALF transcription elongation factor 4)
- TBX3 (T-box transcription factor 3)
- TRIO (trio Rho guanine nucleotide exchange factor)
- SHOX (SHOX homeobox)
- RBM8A (RNA binding motif protein 8A)
- GDF5 (growth differentiation factor 5)
- DVL1 (dishevelled segment polarity protein 1)
- PDE4D (phosphodiesterase 4D)
- ATR (ATR checkpoint kinase)
- TRIP11 (thyroid hormone receptor interactor 11)
- APC (APC regulator of Wnt signaling pathway)
- ZIC3 (Zic family zinc finger 3)
- COL2A1 (collagen type II alpha 1 chain)
- IHH (Indian hedgehog signaling molecule)
- CHN1 (chimerin 1)
- CHD7 (chromodomain helicase DNA binding protein 7)
- ROR2 (ROR family WNT receptor 2)
- IFT81 (intraflagellar transport 81)
- RBM10 (RNA binding motif protein 10)
- LRP4 (LDL receptor related protein 4)
- EIF4A3 (eukaryotic translation initiation factor 4A3)

Identifier: HP:0006501
Synonyms: Absence or underdevelopment of the radius bone of the arm; Absent/small radius; Absent/underdeveloped radius; Radial aplasia/hypoplasia
Parent terms: is a Abnormal morphology of the radius; is a Aplasia/hypoplasia involving forearm bones
Child terms with annotated genes: Hypoplasia of the radius (45); Absent radius (28)
